Organism: Mus musculus
Source: Mouse Genome Informatics, Mammalian Phenotype annotations of single-gene genotypes

Genes whose perturbation gives this phenotype (8):
- Ada (adenosine deaminase): Ada<tm1Mw>/Ada<tm1Mw> PMID:23855769
- Adora2a (adenosine A2a receptor): Adora2a<tm1Jfc>/Adora2a<tm1Jfc> PMID:20938208
- Agtr2 (angiotensin II receptor, type 2): Agtr2<tm1Gsb>/Y PMID:11714657
- Ahr (aryl-hydrocarbon receptor): Ahr<tm1Gonz>/Ahr<tm1Gonz> PMID:9396142
- Cacnb3 (calcium channel, voltage-dependent, beta 3 subunit): Cacnb3<tm1Acv>/Cacnb3<tm1Acv> PMID:12920136
- Foxm1 (forkhead box M1): Foxm1<tm1.1Rhc>/Foxm1<tm1.1Rhc> PMID:15817462
- Itga7 (integrin alpha 7): Itga7<tm1Burk>/Itga7<tm1Burk> PMID:16003770
- Pdc (phosducin): Pdc<tm1Luhe>/Pdc<tm1Luhe> PMID:19959875

Phenotype: vascular smooth muscle hypertrophy
increase in size or thickness of the smooth muscle of the vascular wall
Identifier: MP:0002975
Parent terms: is a abnormal vascular smooth muscle morphology
